Organism: Homo sapiens
Source: CellMarker 2.0
Tissue: Peripheral blood
Condition: normal

Marker genes (7):
- CCR7 (C-C motif chemokine receptor 7): experiment (PMID 34950144)
- CD27 (CD27 molecule): experiment (PMID 34950144)
- CD28 (CD28 molecule): experiment (PMID 34950144)
- CD3E (CD3 epsilon subunit of T-cell receptor complex): experiment (PMID 34950144)
- CD4 (CD4 molecule): experiment (PMID 34950144)
- SELL (selectin L): experiment (PMID 34950144)
- TCF7 (transcription factor 7): experiment (PMID 34950144)

Cell type: CD4+ central memory like T (Tcm-like) cell, Peripheral blood
Papers: Dissecting the Landscape of Activated CMV-Stimulated CD4+ T Cells in Humans by Linking Single-Cell RNA-Seq With T-Cell Receptor Sequencing. Frontiers in immunology 2021 (PMID 34950144)
